chrX 74443492 74443715
Rattus norvegicus, miEAA, miRBase Cluster precursor

microRNAs (2):
- rno-mir-374
- rno-mir-421
